Organism: Homo sapiens
Source: Enrichr library Rummagene signatures
Set type: gene sets mined from supplementary tables of open-access papers
Resource: https://rummagene.com/

Labelled up (453):
A1CF, AARS1, ABCB1, ABCB4, ABCE1, ABI1, ACADM, ACADVL, ACTL6A, ACTR3B, ADAT1, ADGRL2, ADH1A, ADH1B, ADH1C, AFP, AGA, AGMAT, AGRN, ALB, ALDH5A1, AMBN, AMBP, AMN1, ANK3,
ANKRD46, APEX1, APIP, APOA1, APRT, ARL14, ASCC3, ASPH, ATP5IF1, AUTS2, B2M, B3GALT6, BCKDHB, BCOR, BICRAL, BLVRA, BRD7, BRIX1, BRMS1L, BTBD3, BZW2, C6, C7, CAD, CAMK2G,
CAPZA1, CCDC24, CD2AP, CD3G, CD96, CDC50A, CDH17, CDK14, CDR2L, CEP76, CES2, CFTR, CHORDC1, CKLF, CKMT1A, CKMT1B, CLEC2D, CLNS1A, CNKSR3, CNTN1, COL6A1, COPS4, COPS5, CPS1, CROT,
CRYZ, CTAG1A, CTAG1B, CTSC, CUTC, CYBA, CYP4V2, CYRIB, DCAF13, DCP2, DDAH2, DDC, DNALI1, DOK4, DPP4, DPY19L4, E2F4, EARS2, ECH1, EDNRA, EEF1D, EHD1, EIF2A, EIF2B3, EIF2S3,
EIF2S3B, EIF3H, EIF3M, ELOC, ELOVL4, ENO3, ENPP4, ENTPD5, ENY2, EPB41L2, EPB41L5, EPHB4, F2R, FABP6, FASTKD3, FBXO31, FIZ1, FSCN1, FZD5, FZD6, GAL3ST1, GALNT11, GALNT4, GALR2, GAS2,
GAS2L3, GC, GCA, GEMIN4, GFOD2, GFUS, GGH, GNG12, GOLPH3L, GPAT4, GPC2, GPR180, GPX2, GRWD1, GTSF1, GULP1, HBQ1, HDAC2, HDHD5, HEATR1, HIBADH, HLTF, HNRNPR, HOXA10, HOXC13,
HSD17B10, HSD17B4, HSDL2, HSPA4, IARS2, ICA1, IGSF9, IL1R2, IL1RAP, ILF2, IMPA1, ING3, INTS3, INTS8, IQCK, ISG15, ISG20L2, ISOC1, ISYNA1, ITFG1, JAM3, KARS1, KBTBD7, KCNK1, KCTD15,
KLHL7, KPNA1, LACTB2, LDHB, LEFTY1, LGMN, LIPA, LMO4, LRRC14, LTV1, LUM, LXN, LYPLAL1, LYRM4, MAGEA1, MAGEA10, MAGEA11, MAGEA12, MAGEA2, MAGEA2B, MAGEA3, MAGEA4, MAGEA6, MAGEA8, MAGEA9,
MAGEA9B, MAGEC2, MAGOH, MAOA, MAP3K7, MAP7D2, MBTPS1, MCCC1, METAP1, METTL3, METTL4, MGST1, MICU1, MIX23, MLF2, MLLT11, MMP1, MMP10, MMP15, MPDZ, MPHOSPH10, MPPE1, MRPL38, MRPL42, MRPL47,
MRPS21, MRPS27, MTA2, MTARC1, MTERF3, MTFR1, MTTP, MYLIP, MYOM1, MZF1, NDN, NDUFV2, NFIA, NFRKB, NMU, NPFFR2, NQO2, NRDC, NSUN5, NSUN5P2, NT5DC2, NTS, NUDC, NUDT21, NUP153,
NUP42, NUTF2, OSBPL1A, OSGEP, OTC, P3H1, PAQR3, PAQR5, PARD6A, PARL, PARM1, PARN, PDCD2L, PEPD, PEX2, PEX7, PFN2, PHF13, PHGDH, PIGK, PJA2, PKD2, PKP4, PLAAT1, PLAC1,
PLXDC2, PM20D2, PNN, POC1B-GALNT4, POFUT2, POGLUT1, POLB, POLR1C, POLR1H, POT1, PPAT, PPP1R16A, PPRC1, PRDX3, PRDX6, PRKCA, PRL, PRMT1, PRR14, PSMA3, PSMA4, PSMA5, PSMB4, PSMD10, PSMD7,
PTBP2, PTCD1, PTDSS1, PYCR2, PYGO2, QDPR, RAB15, RAB25, RAB38, RAB3IP, RARRES2, RBM15, REG4, RERG, RFX5, RGS5, RIDA, RIOX2, RIPK2, RPL10A, RPL26, RPL26L1, RPL7, RPL8, RPP40,
RPS20, RPS27L, RRM2B, RRP15, RYR2, SAR1A, SCAMP3, SCCPDH, SCGN, SCOC, SCPEP1, SCRG1, SDHAF3, SEC22B, SEC23A, SEH1L, SERF1A, SERF1B, SERPINE2, SFPQ, SH3BGRL, SHARPIN, SIDT2, SKAP2, SLAIN1,
SLC25A15, SLC25A22, SLC25A37, SLC27A5, SLC35A1, SLC4A4, SLFN11, SLFN13, SMC3, SMYD3, SNCA, SNRNP40, SNRPC, SNX16, SOSTDC1, SOX9, SPESP1, SSR2, SSTR1, ST3GAL3, STARD3NL, STK31, TACC2, TAF2, TAF9,
TAGLN2, TANC1, TATDN1, TBC1D19, TBC1D7, TENT4A, TERF2, TERF2IP, TFAM, TFCP2, TFF2, THAP7, THNSL1, THOC1, TJP2, TMEM171, TMEM39B, TMEM47, TMTC2, TOP1MT, TPD52L1, TPK1, TRAP1, TRAPPC4, TRIM28,
TRIM32, TRIT1, TRMT112, TSEN2, TSPAN12, TSPAN13, TSPAN8, TSPYL5, TTC5, TTYH1, TUBGCP2, TUFM, TXNDC12, TYW2, TYW3, UBA6, UBE2O, UBE2V2, UBE4B, UGT8, UPK1B, UQCRB, USP13, USPL1, UTP4,
VAMP3, VAMP7, VAV2, VBP1, VDAC3, VSIG1, WASHC5, WDR12, WDR59, WDR6, WDR75, WFS1, WWP1, XPO5, YES1, YME1L1, YTHDF3, YWHAZ, ZNF239, ZNF324, ZNF324B, ZNF444, ZNF618, ZNF696, ZSCAN5A,
ZSCAN5B, ZSCAN5C, ZSCAN5DP

Gene set: PMC9044796-13048 2022 986 MOESM1 ESM.xlsx-up GSE26465-Unnamed 0
Study: PMC9044796, GSE26465
